Relations of Homo sapiens GZMB in MSigDB transcription factor motif sets, through Pathway Commons

GZMB has its expression controlled by CBFA2T2; CBFA2T3; CREB1 [PMID 18724371]; JUN; REPIN1; RUNX1; STAT5B.